Organism: Homo sapiens
Source: Harmonizome dataset GO Biological Process Annotations 2023
Set type: biological process
Association: gene-biological process associations from curated gene annotations
Measurement: association by literature curation

Genes (23):
APEX1 BICDL1 BICDL2 CDR2L CLN3 DYNC1I1 FBXW11 FYCO1 HTT KIF13A KIF1A KIF1C KIF3A KIF3B KIF5A KIF5B KIFAP3 NDE1 NDEL1 PAFAH1B1 RAB1A TRAK1 TRAK2

Set: vesicle transport along microtubule
The directed movement of a vesicle along a microtubule, mediated by motor proteins. This process begins with the attachment of a vesicle to a microtubule, and ends when the vesicle reaches its final destination. (Gene Ontology, GO_0047496)
Link: http://amigo.geneontology.org/amigo/term/GO_0047496
